IL11 signaling
Homo sapiens, Harmonizome dataset WikiPathways Pathways 2024

Link: https://www.wikipathways.org/pathways/WP2332.html
Set type: pathway
Association: protein-pathway associations from curated pathways
Measurement: association by literature curation

Genes (44):
- FYN (FYN proto-oncogene, Src family tyrosine kinase)
- PTPN11 (protein tyrosine phosphatase non-receptor type 11)
- AKT1 (AKT serine/threonine kinase 1)
- RELA (RELA proto-oncogene, NF-kB subunit)
- RUNX2 (RUNX family transcription factor 2)
- MAP2K1 (mitogen-activated protein kinase kinase 1)
- PIAS3 (protein inhibitor of activated STAT 3)
- ATF1 (activating transcription factor 1)
- BGLAP (bone gamma-carboxyglutamate protein)
- CREB1 (cAMP responsive element binding protein 1)
- IL11 (interleukin 11)
- ITGA2 (integrin subunit alpha 2)
- BIRC5 (baculoviral IAP repeat containing 5)
- HRAS (HRas proto-oncogene, GTPase)
- RAF1 (Raf-1 proto-oncogene, serine/threonine kinase)
- RPS6KB1 (ribosomal protein S6 kinase B1)
- YES1 (YES proto-oncogene 1, Src family tyrosine kinase)
- PDPK1 (3-phosphoinositide dependent protein kinase 1)
- GRB2 (growth factor receptor bound protein 2)
- CHUK (component of inhibitor of nuclear factor kappa B kinase complex)
- BCL2 (BCL2 apoptosis regulator)
- MAPK3 (mitogen-activated protein kinase 3)
- TYK2 (tyrosine kinase 2)
- IL11RA (interleukin 11 receptor subunit alpha)
- STAT1 (signal transducer and activator of transcription 1)
- ICAM1 (intercellular adhesion molecule 1)
- RPS6 (ribosomal protein S6)
- PIK3R1 (phosphoinositide-3-kinase regulatory subunit 1)
- FES (FES proto-oncogene, tyrosine kinase)
- JAK1 (Janus kinase 1)
- MAPK1 (mitogen-activated protein kinase 1)
- MAP2K2 (mitogen-activated protein kinase kinase 2)
- IKBKB (inhibitor of nuclear factor kappa B kinase subunit beta)
- TGFB1 (transforming growth factor beta 1)
- SOCS3 (suppressor of cytokine signaling 3)
- JAK2 (Janus kinase 2)
- STAT3 (signal transducer and activator of transcription 3)
- PTPA (protein phosphatase 2 phosphatase activator)
- IBSP (integrin binding sialoprotein)
- IL6ST (interleukin 6 cytokine family signal transducer)
- SRC (SRC proto-oncogene, non-receptor tyrosine kinase)
- PIAS1 (protein inhibitor of activated STAT 1)
- PIK3R2 (phosphoinositide-3-kinase regulatory subunit 2)
- RPS6KA1 (ribosomal protein S6 kinase A1)
